Disease: Childhood Rhabdomyosarcoma
Species: Homo sapiens
Database: DisGeNET, all sources
UMLS: C0220611
Class: Neoplastic Process

Score 0.1 to 0.3 (20):
ALK, EPHB2, FOXO1, GLI1, IGF1R, IGF2, MDM2, MYCN, MYOD1, MYOG, PAX3, PAX7, PIK3CA, PIK3CB, PIK3CD, PIK3CG, MAPK1, PTCH1, RHD, TP53

Score below 0.1, mostly text-mined (497):
AKT1, IGF1, VEGFA, CDKN2A, EGFR, FGFR4, MET, MIR206, DES, TGFB1, FSD1, FSD1L, CAV1, DMD, EWSR1, ABCB1, TNF, EGR1, EZH2, HRAS, PLAT, PLK1, MAPK8, MAP2K7, EZR,
HDAC9, TBC1D9, DICER1, PARP1, CCND1, CASP3, CDK4, CDKN1A, GLI2, HGF, NR4A1, IFNG, IL15, MMP2, MYC, NF1, NRAS, PTGS2, PTPN11, RB1, RPE65, SIX1, SLC2A1, STIM1, PROM1,
NCOA2, NES, SMUG1, CD274, TDP1, MIB1, ARHGEF25, H19, MIR27A, DUX4, ACTB, BIRC2, BCL2, BMP4, BRAF, BUB1B, CASP8, CCK, CCND2, CDKN2B, COL11A2, CRK, CRKL, MAPK14, CTNNB1,
EGF, EPHA3, EPHB4, ERBB2, FGFR1, FHL2, FOXF1, FOXM1, FN1, MTOR, GABPA, MSTN, GPT, HES1, IGFBP2, ILK, ITGA2, KIT, KIF22, KRAS, MGMT, MKI67, MMP9, ABCC1, NFE2L2,
NHS, NOS1, NOTCH3, CCN3, PDGFRA, PLG, PTEN, RAG2, SMARCB1, SMO, SOS1, STAT3, SYT1, TBX2, TRA, VIM, WEE1, AIMP2, TNFRSF10B, HDAC3, DLEU2, MBD2, GRAP2, ABCG2, YAP1,
AHSA1, UTS2, IL24, PHB2, RNF19A, POLDIP2, EIF3K, OBP2A, SLC12A9, ACKR3, KIDINS220, ORAI1, DNER, MIR203A, MIR450B, AADAC, ACTL6A, ACVRL1, AP2A1, AGER, JAG1, ALB, ALPI, ALPP, ANPEP,
XIAP, APP, RHOA, ARRB1, ATM, ATP2B1, BCL2L1, BMP2, SERPING1, CA5A, CAV2, CAV3, CD47, CDC42, CDH15, CDKN1C, CDKN2C, CEACAM5, CETN1, CEACAM3, CEACAM7, CLTC, CNR1, CYP2B6, DAG1,
DCC, DMPK, DNMT3B, EDN3, ENG, ENO2, EPO, EPOR, ERBB3, ERG, ESR1, ESR2, ETV4, F2R, F2RL2, F3, FCGRT, FGF2, FGFR3, GPC5, FOXF2, FOXS1, FOXO3, FLT1, FUS,
G6PD, GLB1, GLI3, GSK3B, H2AX, CFH, CFHR1, HIF1A, HLA-A, HLA-DMA, HMGB1, HMOX1, HNRNPH1, HOXB6, HRG, HSPA4, HSP90AA1, TNC, IAPP, ICAM1, IGFBP6, RBPJ, IL1R1, IL4, IL6,
IL6ST, CXCL8, CXCR2, INSR, INSRR, IRS1, ITGAM, JARID2, LGALS3, LIF, LTK, SMAD4, MB, MCL1, MDM4, MEF2C, MEF2D, KITLG, CIITA, CD99, MAP3K10, MMP14, MPST, MT-CO2, MYF5,
MYF6, PPP1R12A, NACA, NBN, NELL1, NEU2, NGF, GNE, NOS2, NOTCH1, NPM1, YBX1, NTRK1, ODC1, SLC67A1, SERPINE1, PAK1, PAM, PAX9, PCNA, PDGFRB, PECAM1, SERPINF1, ABCB4, PLAG1,
PLAU, PMS2, POU4F1, PPARA, PRKCI, PKN1, MAPK3, PSG2, PTBP1, PTH, PTHLH, PTPRC, PVALB, MOK, RAF1, RASGRF1, RBBP7, RELA, ROCK1, RPS6KA2, RRM2, TSPAN31, CCL2, CCL5, CXCL12,
MAP2K4, SGCA, SGK1, FBXW4, SHH, SLPI, SMARCA1, SMARCA4, SNAI1, SNRPF, SOX2, SOX11, SP1, SP3, SPP1, SRMS, SSX1, SSX2, SS18, STAT6, SYP, TAT, TAFAZZIN, TBX3, TRBV20OR9-2,
TERT, TFCP2, TFE3, TFRC, TGFBR1, TH, TNNT1, TTN, TXN, UCHL3, UTRN, UVRAG, WNT2, WT1, YES1, ZBTB16, CXCR4, ST8SIA4, HMGA2, ST8SIA2, COIL, TAM, CLTCL1, BFSP2, LMO4,
TP63, PTCH2, NCOA1, ABCC3, TNFSF14, TNFSF10, FADD, DLK1, KAT2B, NR1I2, SYNJ1, PHOX2B, WASF1, RGN, SLC16A4, SLC16A3, DYRK1B, LARGE1, NOG, BAG3, HDAC4, MAML1, HDAC6, ARPC5, LRPPRC,
OLIG2, SPRY1, SPRY2, EFS, MYCNOS, OLFM1, ENOX2, CARM1, CIB2, PDLIM5, IGF2BP1, HPSE, MTMR11, CKAP4, CHEK2, ZHX2, CEP164, MMRN1, SIRT2, HMGXB3, KDM1A, ZNF609, PPRC1, CIC, VPS13A,
SATB2, SIRT1, HEY1, SUZ12, ZNF281, BRD1, PANX1, PTPN22, DUX1, HPGDS, EML4, IGHV1-12, DLL1, TRAV29DV5, TRAJ60, TRAC, SETD2, MRM2, IL22, DERL2, SDF4, LEF1, ETV7, SUFU, LUC7L3,
NANS, FAM193B, P4HTM, FEV, MSTO1, GOLPH3L, PACC1, MEG3, ZNF331, HES6, FEM1A, NLRP2, DEPDC1B, PDGFC, PCDHA4, PARD3, XAB2, CHPT1, PNPLA2, VANGL2, WDR48, CXCL16, IL21, GOLPH3, GORASP1,
MARCKSL1, WNK1, GGCT, SLC52A2, DHDDS, WLS, SPRY4, MAGT1, RITA1, TANC1, BMF, SLFN11, TNFRSF13C, TWIST2, SLCO6A1, PWAR1, PDIK1L, SMYD1, VGLL2, FNDC5, NUTM1, CAVIN1, NANOS1, CAVIN4, GSTK1,
PRSS57, MIRLET7C, MIR145, MIR197, MIR214, MIR22, MIR223, PLIN5, XRCC6P5, MIR378A, MIR431, MIR410, MIR486-1, MIR545, MIR411, MIR605, MIR874, DUX4L9, MTCO2P12, HBB-LCR, LOC110806263, H3P10
